microRNA set: positive regulation of monocyte chemotaxis (GO:0090026)
Species: Mus musculus
Database: miEAA, GO Annotations indirect mature

microRNAs (50):
- mmu-miR-106a-5p
- mmu-miR-122-5p
- mmu-miR-124-3p
- mmu-miR-125b-2-3p
- mmu-miR-135a-5p
- mmu-miR-140-5p
- mmu-miR-142a-3p
- mmu-miR-149-5p
- mmu-miR-15a-5p
- mmu-miR-16-5p
- mmu-miR-17-5p
- mmu-miR-1894-3p
- mmu-miR-190a-5p
- mmu-miR-1943-5p
- mmu-miR-1970
- mmu-miR-200b-3p
- mmu-miR-20a-5p
- mmu-miR-210-3p
- mmu-miR-212-3p
- mmu-miR-216a-5p
- mmu-miR-216b-5p
- mmu-miR-224-5p
- mmu-miR-27b-3p
- mmu-miR-290a-5p
- mmu-miR-292a-5p
- mmu-miR-3081-3p
- mmu-miR-30a-5p
- mmu-miR-30b-5p
- mmu-miR-30c-5p
- mmu-miR-30d-5p
- mmu-miR-30e-5p
- mmu-miR-3112-5p
- mmu-miR-320-3p
- mmu-miR-33-5p
- mmu-miR-335-3p
- mmu-miR-340-5p
- mmu-miR-3470a
- mmu-miR-3470b
- mmu-miR-3473d
- mmu-miR-34b-5p
- mmu-miR-376b-3p
- mmu-miR-384-5p
- mmu-miR-484
- mmu-miR-532-3p
- mmu-miR-541-5p
- mmu-miR-599
- mmu-miR-668-3p
- mmu-miR-674-5p
- mmu-miR-875-3p
- mmu-miR-9-5p
